Organism: Homo sapiens
Source: ChEA3 tissue library, other lower GI
Content: genes co-expressed with the factor in samples of this tissue

Co-expressed genes (300):
VSTM2B, FGFR3, MYO7A, CHST13, CELF3, P2RX1, OSBP2, MAMDC4, NEO1, GATA6, POFUT1, CEBPA, SCPEP1, ARID3A, EGF, FOXP4, SLC7A7, PKLR, CYP2W1, HNF4A, CLDN2, RNF224, NOL4L, AGT, TTYH2,
ST6GAL1, NEUROD1, HPN, UNC5CL, IL22RA1, MUC17, FGFR4, NKX1-2, MYOM3, ALDH18A1, THRB, FMO1, RP11-570P14.1, CAMKV, PARP1P1, SULT1C2, GNS, PPIAP22, IGSF9, MELTF, F7, NYNRIN, MUC13, RAB29, PTPRF,
IGSF3, RP1-241P17.4, ADGRB2, FN3K, HIF3A, PNMA3, C19orf84, ISX, UPK3A, UGT3A1, ERBB3, SNRPEP2, FBXO2, C2orf72, SERPINA1, GRIK4, ENC1, PABPC1, ALDH1B1, HEPH, LRP5, SIPA1L3, C3orf22, SNRNP200, CELP,
FOXA1, CILK1, ERBB2, SLC39A5, SPANXN3, PVR, XPNPEP2, OR2AT4, AGXT2, MYBPHL, MRPS21P1, ARHGEF10L, MAF, ACVR1B, CTD-2287O16.1, ATP9A, SHISA7, MYORG, PLEKHA6, DUSP16, CIB2, DCAF7, PITX2, PAH, PPIP5K1,
NCAM1, CPVL, TMEM164, FLRT3, MST1, COL27A1, NEU1, PRXL2B, ATRN, PRDM11, CUBN, CRACD, HNF1A, NHSL1, BRPF3, CRYBA2, MAPK13, CACNA1E, CDX2, IGF2BP1, USH1C, RENBP, SLC17A5, SLC7A10, TTYH3,
ACSS1, CASK, TMT1B, GFRA3, ALDH5A1, NELL2, EPHX2, TFEC, NFATC2, B3GNT3, NPTN, EEF1A1P5, PRR5L, RPL7P1, SLC9A3, GNPDA1, CHGA, PAX4, LRATD1, RFLNA, RPL31P28, AC090498.1, ARID1A, SSTR3, HMX3,
NYAP1, CACNA2D2, INSM1, SOX9, HIC2, AGRN, ARHGAP35, TJP2, PI4KA, PRKG2, ABCC6, RBBP4P5, SCGN, AC007325.2, PADI2, HADH, APOA1, RGN, PIGZ, SLC5A6, TSPAN18, IGFALS, ANKS6, ATP6V1B2, MYRF,
CRKL, KIF3B, PDZD7, SMAD7, IGF2BP3, BAHCC1, ACTL6B, TNS3, KIF1A, CAMK2N1, LGALS2, UGT3A2, HEXB, SPANXN2, GALC, RRAGD, HMX2, GSE1, NEURL1, C1QL2, ABR, RAB3D, FRZB, OBSCN, NECTIN1,
CCL25, APOB, CPXM2, KEL, SCG2, MYH14, CDHR5, ZNF827, EPPK1, NCAPD2P1, ITM2C, SLC5A12, GPR142, REG4, ERLIN2, SLC18A1, F2RL1, CTSA, PRDM16, BCOR, GATA5, LTA4H, SERPINA2, MYO7B, SFXN3,
VIL1, CMIP, IGSF9B, GPR148, CLDN6, ZFTA, BTNL3, NEDD4L, CNNM4, BMP5, SLCO4C1, MEP1A, ELF4, CBX2, SF3A1, IGF2BP2, HEPACAM2, PTK2B, GLS, PLEKHG6, RP1-161N10.1, PPARA, ENPP7, RARRES1, NKX2-3,
TMEM45B, RNF128, DSP, SLC19A3, ST14, PIK3C2B, FOXF2, RET, AKAP1, GPR119, PARP4P1, PDE3A, FZD7, SPRY2, CPS1, NACA3P, OLFM3, WNK2, RXRA, CLDN9, LASP1, ATP8A1, SPTAN1, DDAH1, NCOA1,
STX3, PRODH, AC009014.3, ERHP1, COL16A1, CLIC5, CASR, NIPSNAP1, DENND1A, LGMN, ZCCHC14, SLC18A3, GCNT1, NIPAL1, SLC27A2, DENND5B, EPHB2, MARCHF8, NCR3LG1, PRRC2B, GCG, LL0XNC01-16G2.1, COL2A1, OAT, OR2AT2P

Transcription factor: PLAGL2 (PLAG1 like zinc finger 2)
